# normal histone H3-K9 methylation at centromere during vegetative growth

Organism: Schizosaccharomyces pombe
Source: PomBase single-locus phenotype annotations

A cellular process phenotype observed in the vegetative growth phase of the life cycle in which the methylation of lysine at position 9 of histone H3 in centromeric regions is normal (i.e. indistinguishable from wild type).

Genes whose perturbation gives this phenotype (3):
- raf1 (CLRC ubiquitin ligase complex WD repeat subunit Raf1/Dos1): raf1-R576H (amino_acid_mutation, Knockdown, Chromatin immunoprecipitation experiment) PMID:41501458
- swi2 (DNA recombination mediator Swi2): swi2delta (deletion, Chromatin immunoprecipitation experiment) PMID:15537537
- chp1 (heterochromatin (HP1) family chromodomain protein Chp1): chp1-D48S,D51S (amino_acid_mutation, Not assayed or wild type, Chromatin immunoprecipitation experiment) PMID:19362535; chp1-N59A (amino_acid_mutation, Not assayed or wild type, Chromatin immunoprecipitation experiment) PMID:19362535; chp1-E23V,V24M (amino_acid_mutation, Not assayed or wild type, Chromatin immunoprecipitation experiment) PMID:19362535; 4 more

Further genes annotated to more specific terms (37):
- abo1 (ATPase histone chaperone Abo1)
- ago1 (argonaute)
- ccr4 (CCR4-Not complex subunit Ccr4)
- chp2 (heterochromatin (HP1) family chromodomain protein Chp2)
- ckb1 (CK2 family regulatory subunit Ckb1)
- clr3 (class 2 histone deacetylase Clr3)
- clr4 (histone lysine H3-K9 methyltransferase (Suv39) Clr4)
- dpb4 (DNA polymerase epsilon subunit Dpb4)
- epe1 (Jmjc domain-containing protein Epe1)
- erh1 (protein erh1)
- hht2 (histone H3 h3.2)
- hht3 (histone H3 h3.3)
- hip1 (histone chaperone Hip1)
- hrp3 (CHD family chromatin remodeller Hrp3)
- iss10 (protein Iss10)
- leo1 (RNA polymerase II-associated Paf1 complex protein Leo1)
- mit1 (SHREC complex ATP-dependent chromatin remodeller Mit1)
- mlo3 (RNA-binding protein Mlo3)
- msc1 (Swr1 complex histone demethylase subunit Msc1)
- mtl1 (exosome RNA helicase subunit Mtl1)
- nht1 (Ino80 complex HMG box subunit Nht1)
- pob3 (histone H2A-H2B chaperone, FACT complex subunit Pob3)
- poz1 (protein Poz1)
- red1 (protein Red1)
- red5 (zinc finger CCCH domain-containing protein)
- rmn1 (MTREC (exosome adaptor) complex RNA-binding subunit Rmn1)
- rpb2 (DNA-directed RNA polymerase II subunit Rpb2)
- set1 (histone H3-K4 methyltransferase Set1)
- sfh1 (RSC complex subunit Sfh1)
- sir2 (histone deacetylase, Sirtuin family, NAD-dependent Sir2)
- spt6 (transcription elongation factor Spt6)
- ssu72 (RNA polymerase II CTD phosphatase Ssu72)
- swd22 (Set1C-histone-H3K4 methyltransferase complex subunit Swd2)
- swi6 (heterochromatin (HP1) family chromodomain protein Swi6)
- tas3 (RITS complex subunit 3)
- tor1 (TORC2 serine/threonine protein kinase Tor1)
- tor2 (TORC1 serine/threonine protein kinase Tor2)

Identifier: FYPO:0008070
Parent terms: is a normal histone H3-K9 methylation during vegetative growth
Child terms with annotated genes: normal histone H3-K9 dimethylation at centromere during vegetative growth (11); normal histone H3-K9 methylation at centromere outer repeat during vegetative growth (19); normal histone H3-K9 dimethylation at centromere outer repeat during vegetative growth (8); normal histone H3-K9 methylation at centromere inner repeat during vegetative growth (3); normal spatial extent of histone H3-K9 methylation at peri-centromere during vegetative growth (1); normal histone H3-K9 trimethylation at centromere central core during vegetative growth (1); normal histone H3-K9 trimethylation at centromere outer repeat during vegetative growth (2)
